Gene list: ZOLPIDEM TARTRATE
Species: Homo sapiens
Database: Harmonizome dataset DGIdb Drug Targets 2026
Link: https://dgidb.org/results?searchType=drug&searchTerms=ZOLPIDEM TARTRATE
Set type: drug
Association: protein-drug associations by data aggregation and curation
Measurement: association by data aggregation

Genes (9):
GABRA1, GABRB1, TSPO, GABRG2, GABRA3, GABRA2, GABRG3, HSD17B10, AR
